7S RNA binding
Homo sapiens, Gene Ontology annotations

Binding to a 7S RNA, the RNA component of the signal recognition particle (SRP).

Identifier: GO:0008312
Parent terms: is a RNA binding
Aspect: molecular function
Evidence codes: IBA biological aspect of ancestor; IDA direct assay; IEA electronic annotation; IMP mutant phenotype; TAS traceable author statement

Genes annotated directly (7):
- EXOSC2 (exosome component 2): enables, TAS PMID:8600032
- SRP14 (signal recognition particle 14): enables, TAS PMID:8196634; IEA
- SRP19 (signal recognition particle 19): enables, IDA PMID:17434535; IDA PMID:27899666; IEA; IBA
- SRP54 (signal recognition particle 54): enables, IDA PMID:18089836; IDA PMID:9511762; IEA; IBA
- SRP68 (signal recognition particle 68): enables, IMP PMID:27899666; IEA
- SRP72 (signal recognition particle 72): enables, IMP PMID:27899666; IEA; IBA
- SRP9 (signal recognition particle 9): enables, IEA
